# cysteine-type aminopeptidase activity

Organism: Sus scrofa
Source: Gene Ontology annotations
Aspect: molecular function
Evidence codes: IEA electronic annotation

Catalysis of the hydrolysis of a single N-terminal amino acid residue from a polypeptide chain by a mechanism in which the sulfhydryl group of a cysteine residue at the active center acts as a nucleophile.

Genes annotated directly (2):
- BLMH (bleomycin hydrolase): enables, IEA
- ACTMAP (actin maturation protease): enables, IEA

Identifier: GO:0070005
Parent terms: is a aminopeptidase activity; is a cysteine-type exopeptidase activity
